Organism: Homo sapiens
Source: Probes & Drugs

Targets (6):
- ALDH1A1 (aldehyde dehydrogenase 1 family member A1): biochemical pActivity 5.1
- HTT (huntingtin): biochemical pActivity 6.1
- KMT2A (lysine methyltransferase 2A): biochemical pActivity 4.5
- L3MBTL1 (L3MBTL histone methyl-lysine binding protein 1): biochemical pActivity 4.4
- MAPT (microtubule associated protein tau): biochemical pActivity 5.15
- MEN1 (menin 1): biochemical pActivity 4.5

Compound: PD232136
